Structure: MSpaaaaap
Species: Caenorhabditis elegans
Database: Alliance of Genome Resources curated wild-type expression
Description: embryonic cell
Identifier: WBbt:0006122
Parent terms: is a apoptotic cell; is a embryonic cell

Genes expressed here (2):
- egl-18 (Putative transcription factor egl-18): (Nematoda Life Stage, in situ reporter) PMID:11532911
- elt-6 (Transcription factor elt-6): (Nematoda Life Stage, in situ reporter) PMID:11532911
